# Phosphoglycerate kinase deficiency

Organism: Homo sapiens
Source: Enrichr library Rare Diseases AutoRIF ARCHS4 Predictions
Set type: genes associated with a disease
Resource: https://amp.pharm.mssm.edu/geneshot/

Genes (200):
P4HA1, TFE3, ZDHHC7, RPN1, PLOD3, PICALM, VARS1, AKT1, ADIPOR1, NOMO1, CAPNS1, OSMR, TUT7, ACTR2, ATP6AP1, NDEL1, DHX38, SEC24C, FAM120A, GPR107, IGF2R, PTTG1IP, PSAP, ACSL1, SART1,
ZDHHC5, NOP9, AKT1S1, USP32, SBNO2, RPS6KA4, FBXO7, DCAF12, RARA, NIBAN1, XPO6, TMEM127, CAST, PFKP, ADAM15, ACTN4, SZRD1, SRXN1, TRPC4AP, GPI, MTPN, RAB35, MCL1, TTC7A, SURF4,
GALNT2, PYGL, SH3BP5L, BSG, ALDOA, LASP1, MYOF, ADAM9, CERS2, RAB11FIP5, CAPN1, DNM2, ENO1, CMTR1, RNF149, SMCHD1, KDM5C, PGAM1, YKT6, RAD23B, TMEM63B, UBA1, TPD52L2, PFKFB4, EIF4G1,
EIF3B, STK40, PRKACA, PGK1, TLR8, HNRNPUL2-BSCL2, MYH9, HK2, GNB2, SDF4, NOMO2, TMBIM1, FOSL2, EHBP1L1, HK1, CDK16, RXRA, MINK1, AP5B1, RAB1B, EIF4H, TRIP12, PXN, ELF4, PIEZO1,
COPA, S100A11, PACSIN2, PPP6R1, IRAK1, SLC16A3, NUP98, OGFR, RAB5C, OGDH, HDGF, ACTN1, IL13RA1, SND1, BAG6, BLTP2, ARAP1, LRRC59, VASP, HDLBP, ANKRD52, KDM7A, FLOT1, TKT, NRBP1,
LRP10, GAPDH, ISY1-RAB43, WDR26, TRIM25, SEC61A1, UPF1, APH1A, NCF2, SLC6A6, NIBAN2, GRN, OGFRL1, COPG1, GANAB, PLOD1, PLP2, FBRS, CARM1, CDC37, ABCC1, NDRG1, CLPB, LGALS3BP, SLC4A2,
DNAJC5, AP2A1, ANXA11, MAPKAPK2, ABCD1, SUPT6H, LMNA, TBC1D9B, AP1S1, UBN1, NUCB1, CLPTM1, SLC39A7, ST6GALNAC2, PGD, RANGAP1, GAA, MAN1B1, PTPA, NOTCH2, PRKCSH, SMG5, WDR1, DIAPH1, NFE2L1,
SRPRA, PKM, EPB41, MOGS, SMARCD2, PSMD3, TAGLN2, PNPLA6, BNIP3L, SQSTM1, NAMPT, FLII, BCL2L1, TNFRSF1A, TLN1, GRINA, UBQLN1, CENPB, CTNNA1, IQGAP1, CHST15, TM9SF4, P4HB, ARF1, CSNK1G2
